# nucleolar chromatin organization

Organism: Homo sapiens
Source: Gene Ontology annotations
Aspect: biological process
Evidence codes: IMP mutant phenotype

Any process that results in the specification, formation or maintenance of the physical structure of nucleolar chromatin.

Genes annotated directly (1):
- DDX11 (DEAD/H-box helicase 11): involved in, IMP PMID:26089203

Further genes annotated to more specific terms (7):
- BAZ2A (bromodomain adjacent to zinc finger domain 2A)
- RRP8 (ribosomal RNA processing 8)
- SUV39H1 (SUV39H1 histone lysine methyltransferase)
- BEND3 (BEN domain containing 3)
- SIRT1 (sirtuin 1)
- SIRT2 (sirtuin 2)
- SMARCA5 (SNF2 related chromatin remodeling ATPase 5)

Identifier: GO:1990700
Synonyms: establishment or maintenance of nucleolar chromatin architecture; nucleolar chromatin organisation
Parent terms: is a chromatin organization; part of nucleolus organization
Child terms with annotated genes: rDNA heterochromatin formation (7)
